# ZNF454

Organism: Homo sapiens
Source: miEAA, miRTarBase mature

microRNAs (37):
- hsa-miR-8052
- hsa-miR-526b-3p
- hsa-miR-520c-3p
- hsa-miR-1224-3p
- hsa-miR-520h
- hsa-miR-302c-3p
- hsa-miR-6789-3p
- hsa-miR-302d-3p
- hsa-miR-520b-3p
- hsa-miR-519d-3p
- hsa-miR-17-5p
- hsa-miR-6872-3p
- hsa-miR-365a-5p
- hsa-miR-520d-3p
- hsa-miR-373-3p
- hsa-miR-4438
- hsa-miR-20b-5p
- hsa-miR-7107-5p
- hsa-miR-520g-3p
- hsa-miR-1234-3p
- hsa-miR-186-3p
- hsa-miR-106a-5p
- hsa-miR-302a-3p
- hsa-miR-302b-3p
- hsa-miR-302e
- hsa-miR-150-5p
- hsa-miR-372-3p
- hsa-miR-365b-5p
- hsa-miR-520e-3p
- hsa-miR-3199
- hsa-miR-93-5p
- hsa-miR-20a-5p
- hsa-miR-7106-3p
- hsa-miR-106b-5p
- hsa-miR-7151-3p
- hsa-miR-520a-3p
- hsa-miR-6778-3p
